# positive regulation of reproductive process (GO:2000243)

Organism: Caenorhabditis elegans
Source: WormEnrichr library GO Biological Process AutoRIF
Set type: genes linked to the term through PubMed papers that mention both

Genes (12):
age-1, asm-3, daf-16, daf-18, daf-2, ins-1, ins-18, pha-4, puf-3, puf-5, wee-1.3, zen-4
